# Abnormal Chromosomal Synapsis MP:0009451

Organism: Mus musculus
Source: Enrichr library MGI Mammalian Phenotype Level 4 2024
Set type: genes associated with a phenotype
Resource: http://www.informatics.jax.org/

Genes (24):
- Kash5 (KASH domain containing 5)
- Hormad1 (HORMA domain containing 1)
- Trip13 (thyroid hormone receptor interactor 13)
- Rec8 (REC8 meiotic recombination protein)
- Meikin (meiotic kinetochore factor)
- Mir202 (microRNA 202)
- MORC2
- Syce3 (synaptonemal complex central element protein 3)
- Rec114 (REC114 meiotic recombination protein)
- Rad21l (RAD21-like (S. pombe))
- Syce1 (synaptonemal complex central element protein 1)
- C14ORF39
- Stag3 (STAG3 cohesin complex component)
- PRDM7
- Mei4 (meiotic double-stranded break formation protein 4)
- Hsf1 (heat shock factor 1)
- Spdya (speedy/RINGO cell cycle regulator family, member A)
- Zcwpw1 (zinc finger, CW type with PWWP domain 1)
- Spata22 (spermatogenesis associated 22)
- Spo11 (SPO11 initiator of meiotic double stranded breaks)
- Lmna (lamin A)
- Sun1 (Sad1 and UNC84 domain containing 1)
- Hsf2bp (heat shock transcription factor 2 binding protein)
- Brme1 (break repair meiotic recombinase recruitment factor 1)
